Organism: Homo sapiens
Source: TFLink, small- and large-scale evidence (part 1 of 3)

Targets (10572):
AAAS, AACS, AAGAB, AAK1, AAMDC, AAMP, AANAT, AAR2, AARS1, AARS2, AARSD1, AASDH, AASDHPPT, AATF, ABCA3, ABCA5, ABCA7, ABCA8, ABCB10, ABCB6, ABCB7, ABCB8, ABCB9, ABCC1, ABCC12,
ABCC4, ABCC5, ABCD1, ABCD2, ABCD3, ABCD4, ABCE1, ABCF1, ABCF2, ABCF3, ABHD10, ABHD11, ABHD12, ABHD13, ABHD14A-ACY1, ABHD14B, ABHD15, ABHD16A, ABHD17A, ABHD17B, ABHD18, ABHD2, ABHD3, ABHD4, ABHD5,
ABI1, ABITRAM, ABL1, ABL2, ABR, ABRACL, ABRAXAS1, ABRAXAS2, ABT1, ABTB1, ABTB2, ACAA1, ACAA2, ACACA, ACAD10, ACAD11, ACAD8, ACAD9, ACADM, ACADS, ACADSB, ACADVL, ACAP2, ACAP3, ACAT1,
ACBD3, ACBD5, ACBD6, ACCS, ACER2, ACER3, ACIN1, ACKR2, ACLY, ACO1, ACO2, ACOT11, ACOT13, ACOT2, ACOT7, ACOT8, ACOX1, ACOX3, ACP1, ACP2, ACP6, ACSL1, ACSL3, ACSL4, ACSL5,
ACSM3, ACSS2, ACTA2, ACTB, ACTBL2, ACTG1, ACTL6A, ACTMAP, ACTN1, ACTN3, ACTN4, ACTR10, ACTR1A, ACTR1B, ACTR2, ACTR3, ACTR3B, ACTR3C, ACTR5, ACTR6, ACTR8, ACVR1, ACVR2A, ACVR2B, ACVRL1,
ACY1, ACYP1, ACYP2, ADAM10, ADAM15, ADAM17, ADAM19, ADAM22, ADAM28, ADAM8, ADAM9, ADAMTS14, ADAMTS18, ADAMTS3, ADAMTS6, ADAMTSL4, ADAMTSL5, ADAP1, ADAP2, ADAR, ADARB1, ADARB2, ADAT1, ADAT2, ADAT3,
ADCK1, ADCK2, ADCK5, ADCY7, ADCY9, ADD1, ADD2, ADD3, ADGRB3, ADGRD1, ADGRE2, ADGRE3, ADGRE5, ADGRF3, ADGRG1, ADGRL1, ADGRV1, ADH5, ADHFE1, ADI1, ADIPOR1, ADIPOR2, ADISSP, ADK, ADNP,
ADNP2, ADO, ADORA2A, ADORA2B, ADPGK, ADPRH, ADPRM, ADPRS, ADRA1D, ADRB1, ADRM1, ADSL, ADSS1, ADTRP, AEBP2, AEN, AFDN, AFF1, AFF4, AFG1L, AFG2A, AFG2B, AFG3L2, AFMID, AFTPH,
AGA, AGAP1, AGAP3, AGBL2, AGBL3, AGBL5, AGER, AGFG1, AGFG2, AGGF1, AGK, AGL, AGO1, AGO2, AGO3, AGO4, AGPAT1, AGPAT2, AGPAT3, AGPAT4, AGPAT5, AGPS, AGRN, AGTRAP, AHCTF1,
AHCY, AHCYL1, AHCYL2, AHDC1, AHI1, AHNAK, AHR, AHSA1, AHSA2P, AICDA, AIDA, AIFM1, AIFM2, AIG1, AIM2, AIMP1, AIMP2, AIP, AIRIM, AJUBA, AK1, AK2, AK3, AK4, AK6,
AK7, AK9, AKAP1, AKAP10, AKAP11, AKAP17A, AKAP19, AKAP3, AKAP8, AKAP8L, AKAP9, AKIP1, AKIRIN1, AKIRIN2, AKNA, AKR1A1, AKR1C1, AKR1C3, AKR1D1, AKR7A2, AKT1, AKT1S1, AKT2, AKTIP, ALAD,
ALAS1, ALDH16A1, ALDH18A1, ALDH1A2, ALDH1B1, ALDH1L2, ALDH2, ALDH3A2, ALDH3B1, ALDH4A1, ALDH5A1, ALDH6A1, ALDH9A1, ALDOA, ALDOC, ALG1, ALG10, ALG10B, ALG11, ALG12, ALG13, ALG14, ALG2, ALG3, ALG5,
ALG6, ALG8, ALG9, ALKBH1, ALKBH2, ALKBH3, ALKBH4, ALKBH5, ALKBH6, ALKBH7, ALKBH8, ALMS1, ALPK1, ALPK2, ALS2, ALYREF, AMACR, AMBRA1, AMD1, AMDHD1, AMDHD2, AMER1, AMFR, AMH, AMHR2,
AMIGO3, AMMECR1, AMMECR1L, AMN1, AMOTL1, AMOTL2, AMPD2, AMPD3, AMZ2, ANAPC1, ANAPC10, ANAPC11, ANAPC13, ANAPC15, ANAPC16, ANAPC2, ANAPC4, ANAPC5, ANAPC7, ANG, ANGEL1, ANGEL2, ANGPTL6, ANK1, ANK3,
ANKFY1, ANKHD1, ANKHD1-EIF4EBP3, ANKIB1, ANKLE2, ANKMY1, ANKMY2, ANKRA2, ANKRD1, ANKRD10, ANKRD11, ANKRD12, ANKRD13A, ANKRD13B, ANKRD13C, ANKRD13C-DT, ANKRD13D, ANKRD16, ANKRD17, ANKRD18B, ANKRD23, ANKRD24, ANKRD26, ANKRD27, ANKRD28,
ANKRD31, ANKRD33B, ANKRD34A, ANKRD36, ANKRD36B, ANKRD36C, ANKRD37, ANKRD39, ANKRD40, ANKRD42, ANKRD44, ANKRD46, ANKRD49, ANKRD50, ANKRD52, ANKRD54, ANKRD63, ANKS1A, ANKS3, ANKZF1, ANLN, ANO10, ANO6, ANO8, ANP32A,
ANP32B, ANP32E, ANTKMT, ANTXR2, ANTXRL, ANXA1, ANXA11, ANXA2, ANXA2R, ANXA4, ANXA5, ANXA6, ANXA7, AOC2, AOPEP, AP1AR, AP1B1, AP1G1, AP1G2, AP1M1, AP1S2, AP2A1, AP2A2, AP2B1, AP2M1,
AP2S1, AP3B1, AP3B2, AP3D1, AP3M1, AP3M2, AP3S1, AP3S2, AP4B1, AP4E1, AP4M1, AP4S1, AP5B1, AP5M1, AP5S1, AP5Z1, APAF1, APBA3, APBB1IP, APBB3, APC, APEH, APEX1, APEX2, APH1B,
API5, APIP, APLF, APLP2, APMAP, APOBEC3B, APOBEC3C, APOBEC3D, APOBR, APOC1, APOE, APOLD1, APOM, APOO, APOOL, APPBP2, APPL1, APPL2, APRT, APTX, AQP10, AQP6, AQR, ARAF, ARAP1,
ARAP3, ARB2A, ARCN1, AREG, AREL1, ARF1, ARF3, ARF4, ARF5, ARF6, ARFGAP1, ARFGAP2, ARFGAP3, ARFGEF1, ARFGEF2, ARFIP1, ARFIP2, ARFRP1, ARG2, ARGLU1, ARHGAP1, ARHGAP11B, ARHGAP12, ARHGAP18, ARHGAP19,
ARHGAP21, ARHGAP22, ARHGAP23, ARHGAP24, ARHGAP28, ARHGAP30, ARHGAP4, ARHGAP42, ARHGDIA, ARHGDIB, ARHGEF1, ARHGEF11, ARHGEF12, ARHGEF18, ARHGEF19, ARHGEF2, ARHGEF3, ARHGEF37, ARHGEF39, ARHGEF7, ARID1A, ARID1B, ARID2, ARID3A, ARID3B,
ARID4A, ARID4B, ARID5A, ARIH1, ARIH2, ARIH2OS, ARK2N, ARL1, ARL10, ARL11, ARL13B, ARL14EP, ARL15, ARL16, ARL2, ARL2-SNX15, ARL2BP, ARL3, ARL4A, ARL5A, ARL5B, ARL6IP1, ARL6IP4, ARL6IP5, ARL6IP6,
ARL8A, ARL8B, ARMC1, ARMC10, ARMC5, ARMC6, ARMC7, ARMC8, ARMC9, ARMCX2, ARMCX3, ARMCX4, ARMCX5, ARMCX6, ARMH1, ARMH3, ARMH4, ARNT, ARPC1A, ARPC1B, ARPC2, ARPC3, ARPC4, ARPC4-TTLL3, ARPC5,
ARPC5L, ARPP19, ARPP21, ARRB1, ARRB2, ARRDC1, ARRDC2, ARRDC3, ARRDC4, ARSA, ARSK, ART5, ARV1, ARVCF, ASAH1, ASAH2B, ASAP2, ASB1, ASB13, ASB2, ASB3, ASB6, ASB7, ASB8, ASCC1,
ASCC2, ASCC3, ASDURF, ASF1A, ASF1B, ASGR1, ASH1L, ASH2L, ASIC3, ASL, ASMTL, ASNS, ASNSD1, ASPH, ASPM, ASPNAT, ASPSCR1, ASRGL1, ASS1, ASTE1, ASTL, ASTN2, ASXL1, ASXL2, ATAD1,
ATAD2, ATAD2B, ATAD3A, ATAD3B, ATAD5, ATAT1, ATE1, ATF1, ATF2, ATF3, ATF4, ATF5, ATF6, ATF6B, ATF7, ATF7-NPFF, ATF7IP, ATF7IP2, ATG10, ATG101, ATG12, ATG13, ATG14, ATG16L1, ATG16L2,
ATG2A, ATG3, ATG4A, ATG4B, ATG4C, ATG4D, ATG5, ATG7, ATG9A, ATIC, ATL1, ATL2, ATL3, ATM, ATMIN, ATN1, ATOSA, ATOSB, ATOX1, ATP10D, ATP11A, ATP11B, ATP11C, ATP13A1, ATP13A2,
ATP13A3, ATP13A4, ATP1A1, ATP1B1, ATP1B2, ATP1B3, ATP23, ATP2A2, ATP2A3, ATP2B1, ATP2B4, ATP2C1, ATP5F1A, ATP5F1B, ATP5F1C, ATP5F1D, ATP5F1E, ATP5IF1, ATP5MC1, ATP5MC2, ATP5MC3, ATP5ME, ATP5MF, ATP5MF-PTCD1, ATP5MG,
ATP5MJ, ATP5MK, ATP5PB, ATP5PD, ATP5PF, ATP5PO, ATP6AP1, ATP6AP1L, ATP6AP2, ATP6V0A1, ATP6V0A2, ATP6V0B, ATP6V0C, ATP6V0D1, ATP6V0E1, ATP6V0E2, ATP6V1A, ATP6V1B2, ATP6V1C1, ATP6V1D, ATP6V1E1, ATP6V1E2, ATP6V1F, ATP6V1G1, ATP6V1G2,
ATP6V1G2-DDX39B, ATP6V1H, ATP7A, ATP7B, ATP8A1, ATP8B3, ATP9B, ATPAF1, ATPAF2, ATPSCKMT, ATR, ATRAID, ATRIP, ATRN, ATRX, ATXN1, ATXN10, ATXN1L, ATXN2, ATXN2L, ATXN3, ATXN7, ATXN7L1, ATXN7L2, ATXN7L3,
ATXN7L3B, AUH, AUNIP, AUP1, AURKA, AURKAIP1, AURKB, AVL9, AVPI1, AXDND1, AXIN1, AXL, AZI2, AZIN1, AZIN2, AZU1, B2M, B3GALNT2, B3GALT4, B3GALT6, B3GAT3, B3GLCT, B3GNT2, B3GNT7, B4GALNT1,
B4GALT1, B4GALT3, B4GALT4, B4GALT5, B4GALT7, B4GAT1, B9D1, B9D2, BAAT, BABAM1, BABAM2, BACH1, BACH2, BAD, BAG1, BAG2, BAG3, BAG4, BAG5, BAG6, BAHCC1, BAIAP2, BAIAP2L1, BAIAP3, BAK1,
BAMBI, BANF1, BANP, BAP1, BAP18, BARD1, BARHL1, BASP1, BATF, BAX, BAZ1A, BAZ1B, BAZ2A, BAZ2B, BBC3, BBIP1, BBLN, BBOF1, BBS1, BBS10, BBS12, BBS4, BBS7, BBS9, BBX,
BCAP29, BCAP31, BCAR1, BCAR3, BCAS2, BCAS3, BCAT1, BCAT2, BCCIP, BCDIN3D, BCKDHA, BCKDHB, BCL10, BCL2, BCL2A1, BCL2L1, BCL2L11, BCL2L12, BCL2L13, BCL2L2, BCL3, BCL6, BCL7A, BCL7B, BCL7C,
BCL9L, BCLAF1, BCOR, BCORL1, BCR, BCS1L, BDKRB1, BDP1, BECN1, BEND3, BEND6, BEST1, BET1, BET1L, BEX2, BEX4, BFAR, BFSP1, BHLHE40, BICD1, BICD2, BICRA, BICRAL, BIN1, BIN3,
BIRC2, BIRC3, BIRC5, BIRC6, BIVM, BIVM-ERCC5, BKGD, BLCAP, BLM, BLMH, BLNK, BLOC1S1, BLOC1S2, BLOC1S3, BLOC1S5, BLOC1S5-TXNDC5, BLOC1S6, BLTP1, BLTP2, BLTP3A, BLTP3B, BLVRA, BLVRB, BLZF1, BMERB1,
BMI1, BMP1, BMP2K, BMP4, BMP8B, BMPR1A, BMPR2, BMS1, BNC2, BNIP1, BNIP2, BNIP3, BNIP3L, BOD1L1, BOLA1, BOLA3, BOP1, BORA, BORCS5, BORCS6, BORCS7, BORCS7-ASMT, BORCS8, BPGM, BPHL,
BPNT1, BPNT2, BPTF, BRAF, BRAP, BRAT1, BRCA1, BRCA2, BRCC3, BRD1, BRD10, BRD2, BRD3, BRD4, BRD7, BRD8, BRD9, BRF1, BRF2, BRI3, BRI3BP, BRICD5, BRIP1, BRIX1, BRK1,
BRME1, BRMS1, BRMS1L, BROX, BRPF1, BRPF3, BRSK1, BRWD1, BRWD3, BSCL2, BSDC1, BSG, BSN, BST2, BTAF1, BTBD1, BTBD10, BTBD19, BTBD2, BTBD7, BTBD8, BTD, BTF3, BTF3L4, BTG1,
BTG2, BTG3, BTK, BTLA, BTN2A1, BTN2A2, BTRC, BUB1, BUB1B, BUB3, BUD13, BUD23, BUD31, BYSL, BZW1, BZW2, C10orf143, C10orf71, C11orf21, C11orf24, C11orf52, C11orf65, C11orf68, C11orf71, C11orf96,
C11orf98, C12orf43, C12orf57, C12orf60, C12orf76, C14orf119, C14orf39, C14orf93, C15orf40, C15orf61, C16orf46, C16orf86, C16orf95, C17orf100, C17orf113, C17orf58, C17orf67, C17orf75, C18orf21, C18orf32, C18orf54, C19orf12, C19orf25, C19orf38, C19orf44,
C19orf47, C19orf48P, C19orf73, C19orf81, C19orf84, C1D, C1GALT1, C1GALT1C1, C1GALT1C1L, C1orf122, C1orf159, C1orf174, C1orf216, C1orf232, C1orf50, C1orf52, C1orf53, C1orf56, C1orf74, C1QBP, C1QL4, C1QTNF1, C1QTNF6, C1R, C1RL,
C2, C20orf144, C20orf96, C21orf58, C21orf91, C22orf15, C22orf23, C22orf39, C22orf46P, C2CD2, C2CD2L, C2CD3, C2CD5, C2orf15, C2orf42, C2orf68, C2orf69, C2orf76, C2orf81, C2orf92, C3, C3AR1, C3orf38, C3orf52, C3orf62,
C3orf80, C3orf86P, C4orf33, C4orf36, C4orf46, C5orf15, C5orf22, C5orf24, C5orf34, C5orf63, C6orf120, C6orf47, C6orf52, C6orf62, C7orf25, C8G, C8orf33, C8orf44, C8orf58, C8orf76, C8orf82, C8orf88, C9, C9orf40, C9orf43,
C9orf72, C9orf78, C9orf85, CA1, CA11, CA13, CA5B, CA8, CAAP1, CAB39, CAB39L, CABIN1, CABLES1, CACNA1C, CACNA1D, CACNA2D4, CACNB1, CACNB3, CACTIN, CACUL1, CACYBP, CAD, CAGE1, CALCOCO1, CALCOCO2,
CALHM2, CALM1, CALM2, CALM3, CALR, CALR3, CALU, CAMK1D, CAMK2D, CAMK2G, CAMK2N1, CAMKK2, CAMKMT, CAMLG, CAMSAP1, CAMSAP2, CAMTA1, CAMTA2, CAND1, CAND2, CANT1, CANX, CAP1, CAPG, CAPN1,
CAPN10, CAPN15, CAPN7, CAPNS1, CAPRIN1, CAPRIN2, CAPZA1, CAPZA2, CAPZB, CARD10, CARD19, CARD6, CARD8, CARD9, CARF, CARHSP1, CARINH, CARM1, CARMIL2, CARNMT1, CARS1, CARS2, CASC3, CASD1, CASP10,
CASP2, CASP3, CASP6, CASP7, CASP8, CASP9, CAST, CAT, CATSPERD, CATSPERE, CATSPERG, CAVIN2, CAVIN3, CBARP, CBFA2T2, CBFA2T3, CBFB, CBL, CBLB, CBLL1, CBLN3, CBR4, CBX1, CBX2, CBX3,
CBX4, CBX5, CBX6, CBX7, CBX8, CBY1, CBY2, CC2D1A, CC2D1B, CCAR1, CCAR2, CCDC102B, CCDC106, CCDC107, CCDC112, CCDC116, CCDC117, CCDC12, CCDC121, CCDC124, CCDC125, CCDC126, CCDC127, CCDC13, CCDC134,
CCDC136, CCDC137, CCDC138, CCDC14, CCDC142, CCDC144NL, CCDC148, CCDC149, CCDC15, CCDC150, CCDC152, CCDC157, CCDC159, CCDC163, CCDC169, CCDC171, CCDC174, CCDC18, CCDC186, CCDC191, CCDC192, CCDC22, CCDC24, CCDC25, CCDC28A,
CCDC28A-AS1, CCDC30, CCDC32, CCDC38, CCDC40, CCDC42, CCDC43, CCDC47, CCDC50, CCDC51, CCDC57, CCDC59, CCDC6, CCDC61, CCDC66, CCDC69, CCDC7, CCDC71, CCDC71L, CCDC77, CCDC78, CCDC8, CCDC80, CCDC82, CCDC83,
CCDC85B, CCDC85C, CCDC86, CCDC87, CCDC88A, CCDC88B, CCDC88C, CCDC9, CCDC90B, CCDC91, CCDC92, CCDC93, CCDC97, CCDC9B, CCHCR1, CCL22, CCL25, CCL27, CCL3, CCL5, CCM2, CCN1, CCN2, CCNA2, CCNB1,
CCNB1IP1, CCNB2, CCNC, CCND1, CCND2, CCND3, CCNDBP1, CCNE1, CCNE2, CCNF, CCNG1, CCNG2, CCNH, CCNI, CCNJ, CCNK, CCNL1, CCNL2, CCNT1, CCNT2, CCNY, CCNYL1, CCP110, CCPG1, CCR7,
CCR9, CCRL2, CCS, CCSAP, CCSER2, CCT2, CCT3, CCT4, CCT5, CCT6A, CCT6B, CCT7, CCT8, CCZ1, CCZ1B, CD151, CD164, CD19, CD22, CD27, CD274, CD2AP, CD2BP2, CD320, CD33,
CD37, CD40, CD44, CD46, CD47, CD48, CD52, CD53, CD55, CD58, CD59, CD63, CD68, CD69, CD70, CD72, CD74, CD79A, CD80, CD81, CD99L2, CDADC1, CDAN1, CDC123, CDC14A,
CDC16, CDC20, CDC23, CDC25A, CDC25B, CDC25C, CDC26, CDC27, CDC34, CDC37, CDC37L1, CDC40, CDC42, CDC42BPA, CDC42BPG, CDC42EP1, CDC42EP2, CDC42EP4, CDC42SE1, CDC42SE2, CDC45, CDC50A, CDC5L, CDC6, CDC7,
CDC73, CDCA2, CDCA3, CDCA4, CDCA5, CDCA7, CDCA7L, CDCA8, CDCP1, CDH24, CDHR2, CDHR3, CDIN1, CDK1, CDK10, CDK11A, CDK11B, CDK12, CDK13, CDK16, CDK17, CDK19, CDK2, CDK2AP2, CDK4,
CDK5, CDK5R1, CDK5RAP1, CDK5RAP2, CDK5RAP3, CDK6, CDK7, CDK8, CDK9, CDKAL1, CDKL1, CDKL3, CDKL5, CDKN1A, CDKN1B, CDKN1C, CDKN2AIP, CDKN2C, CDKN2D, CDKN3, CDNF, CDPF1, CDR2, CDR2L, CDS2,
CDT1, CDV3, CDYL, CEACAM21, CEBPA, CEBPB, CEBPG, CEBPZ, CEBPZOS, CELF1, CELF2, CELSR3, CEMIP2, CEMP1, CENATAC, CENPA, CENPB, CENPBD1P, CENPC, CENPE, CENPF, CENPH, CENPI, CENPK, CENPL,
CENPM, CENPN, CENPO, CENPP, CENPQ, CENPS, CENPS-CORT, CENPT, CENPU, CENPV, CENPW, CENPX, CEP104, CEP120, CEP131, CEP135, CEP152, CEP164, CEP170, CEP170B, CEP19, CEP192, CEP20, CEP250, CEP290,
CEP295, CEP350, CEP43, CEP44, CEP55, CEP57, CEP57L1, CEP63, CEP68, CEP70, CEP72, CEP76, CEP78, CEP83, CEP85, CEP85L, CEP89, CEP95, CEPT1, CERS2, CERS5, CERS6, CERT1, CES2, CETN2,
CETN3, CFAP119, CFAP161, CFAP20, CFAP20DC, CFAP210, CFAP221, CFAP251, CFAP263, CFAP298, CFAP298-TCP10L, CFAP36, CFAP410, CFAP418, CFAP43, CFAP45, CFAP52, CFAP53, CFAP57, CFAP58, CFAP61, CFAP68, CFAP70, CFAP73, CFAP96,
CFAP97, CFAP97D1, CFAP99, CFDP1, CFH, CFL1, CFL2, CFLAR, CGAS, CGGBP1, CHAC1, CHAC2, CHAF1A, CHAF1B, CHAMP1, CHCHD1, CHCHD10, CHCHD2, CHCHD3, CHCHD4, CHCHD5, CHCHD7, CHCT1, CHD1, CHD1L,
CHD2, CHD4, CHD6, CHD7, CHD8, CHD9, CHEK1, CHEK2, CHERP, CHI3L2, CHIC2, CHID1, CHKA, CHKB, CHKB-CPT1B, CHLSN, CHM, CHML, CHMP1A, CHMP1B, CHMP2A, CHMP2B, CHMP3, CHMP4A, CHMP4B,
CHMP4C, CHMP5, CHMP6, CHMP7, CHN1, CHORDC1, CHP1, CHPF, CHPF2, CHPT1, CHRAC1, CHRNA5, CHST10, CHST11, CHST12, CHST14, CHST2, CHST3, CHSY1, CHTF18, CHTF8, CHTOP, CHUK, CHURC1, CHURC1-FNTB,
CIAO1, CIAO2A, CIAO2B, CIAO3, CIAPIN1, CIB1, CIB2, CIC, CIDEB, CIITA, CILK1, CINP, CIP2A, CIPC, CIRBP, CIRSR, CISD1, CISD2, CISD3, CISH, CIT, CITED2, CITED4, CKAP2, CKAP2L,
CKAP4, CKAP5, CKB, CKLF, CKLF-CMTM1, CKS1B, CKS2, CLASP1, CLASP2, CLASRP, CLBA1, CLCC1, CLCF1, CLCN2, CLCN3, CLCN4, CLCN5, CLCN6, CLCN7, CLDN12, CLDN14, CLDN6, CLDND1, CLEC16A, CLEC17A,
CLEC2D, CLEC4C, CLHC1, CLIC1, CLIC2, CLIC4, CLINT1, CLIP1, CLK1, CLK2, CLK3, CLK4, CLN3, CLN5, CLN8, CLNK, CLNS1A, CLP1, CLPB, CLPP, CLPTM1L, CLPX, CLSPN, CLSTN1, CLSTN3,
CLTA, CLTB, CLTC, CLTCL1, CLUH, CLYBL, CMAS, CMBL, CMC1, CMC2, CMC4, CMIP, CMPK1, CMPK2, CMSS1, CMTM3, CMTM4, CMTM6, CMTR1, CNBD2, CNBP, CNDP2, CNEP1R1, CNGA1, CNGA4,
CNIH1, CNIH3, CNIH4, CNKSR3, CNN2, CNNM2, CNNM3, CNNM4, CNOT1, CNOT10, CNOT11, CNOT12, CNOT2, CNOT3, CNOT4, CNOT6, CNOT6L, CNOT7, CNOT8, CNOT9, CNP, CNPPD1, CNPY2, CNPY3, CNPY4,
CNR1, CNRIP1, CNST, CNTD1, CNTN2, CNTNAP1, CNTRL, CNTROB, COA1, COA3, COA4, COA5, COA6, COA7, COA8, COASY, COCH, COG1, COG2, COG3, COG4, COG5, COG6, COG7, COG8,
COIL, COL12A1, COL16A1, COL2A1, COL4A1, COL4A2, COL7A1, COL9A3, COLGALT1, COLGALT2, COMMD1, COMMD10, COMMD2, COMMD3, COMMD3-BMI1, COMMD4, COMMD5, COMMD6, COMMD8, COMMD9, COMT, COMTD1, COP1, COPA, COPB1,
COPB2, COPE, COPG1, COPG2, COPRS, COPS2, COPS3, COPS4, COPS5, COPS6, COPS7A, COPS7B, COPS8, COPS9, COPZ1, COQ10B, COQ2, COQ3, COQ4, COQ5, COQ6, COQ7, COQ8A, COQ8B, COQ9,
CORO1A, CORO1B, CORO1C, CORO2A, CORO6, CORO7, CORO7-PAM16, COTL1, COX10, COX11, COX14, COX15, COX16, COX17, COX18, COX19, COX20, COX4I1, COX5A, COX5B, COX6A1, COX6B1, COX6C, COX7A2, COX7A2L,
COX7B, COX7C, COX8A, COXFA4, CPAMD8, CPAP, CPD, CPEB2, CPEB3, CPEB4, CPED1, CPLANE2, CPNE1, CPNE2, CPNE3, CPNE4, CPNE7, CPNE8, CPOX, CPPED1, CPQ, CPS1, CPSF1, CPSF2, CPSF3,
CPSF4, CPSF6, CPSF7, CPT1C, CPT2, CPTP, CR1L, CR2, CRABP2, CRACR2A, CRACR2B, CRADD, CRAMP1, CRAT, CRB3, CRBN, CRCP, CREB1, CREB3, CREB3L1, CREB3L2, CREB3L4, CREB5, CREBBP, CREBL2,
CREBRF, CREBZF, CREG1, CRELD1, CRELD2, CREM, CRIP1, CRIP2, CRIPAK, CRIPT, CRK, CRKL, CRLF3, CRLS1, CRNKL1, CROT, CRPPA, CRTAP, CRTC1, CRTC2, CRTC3, CRY1, CRY2, CRYAB, CRYBG1,
CRYBG2, CRYL1, CRYZ, CRYZL1, CS, CSAD, CSAG1, CSDE1, CSE1L, CSGALNACT1, CSGALNACT2, CSK, CSKMT, CSMD1, CSNK1A1, CSNK1D, CSNK1E, CSNK1G1, CSNK1G2, CSNK1G3, CSNK2A1, CSNK2A2, CSNK2B, CSPP1, CSRNP1,
CSRNP2, CSRP1, CST3, CSTB, CSTF1, CSTF2, CSTF2T, CSTF3, CSTPP1, CTBP1, CTBP2, CTBS, CTC1, CTCF, CTCFL, CTDNEP1, CTDP1, CTDSP1, CTDSP2, CTDSPL, CTDSPL2, CTF1, CTH, CTIF, CTNNA1,
CTNNAL1, CTNNB1, CTNNBIP1, CTNNBL1, CTNND1, CTNS, CTPS1, CTPS2, CTR9, CTSA, CTSB, CTSC, CTSD, CTSH, CTSL, CTSO, CTSZ, CTTN, CTU1, CTU2, CUEDC1, CUEDC2, CUL2, CUL3, CUL4A,
CUL4B, CUL5, CUL7, CUL9, CUTA, CUTC, CUX1, CWC15, CWC22, CWC25, CWC27, CWF19L1, CWF19L2, CWH43, CXCL2, CXCL3, CXCL8, CXCR4, CXorf38, CXorf58, CXXC1, CXXC4, CXXC5, CYB561, CYB561A3,
CYB561D1, CYB561D2, CYB5A, CYB5B, CYB5D1, CYB5D2, CYB5R1, CYB5R2, CYB5R3, CYB5R4, CYB5R5, CYBA, CYBC1, CYBRD1, CYC1, CYCS, CYGB, CYLD, CYP1B1, CYP20A1, CYP26A1, CYP2R1, CYP2S1, CYP2U1, CYP3A5,
CYP46A1, CYP4V2, CYP51A1, CYP7B1, CYREN, CYRIB, CYSRT1, CYSTM1, CYTH1, CYTH2, CYTIP, CZIB, D2HGDH, DAAM1, DAB1, DAB2, DAB2IP, DACT1, DAD1, DAG1, DAGLB, DALRD3, DAO, DAP, DAP3,
DAPK1, DAPK3, DAPP1, DARS1, DARS2, DAXX, DAZAP1, DAZAP2, DBF4, DBF4B, DBI, DBN1, DBNDD2, DBNL, DBP, DBR1, DBT, DCAF1, DCAF10, DCAF11, DCAF12, DCAF13, DCAF15, DCAF16, DCAF17,
DCAF4, DCAF5, DCAF6, DCAF7, DCAF8, DCAKD, DCBLD1, DCBLD2, DCDC2B, DCK, DCLRE1A, DCLRE1B, DCLRE1C, DCP1A, DCP1B, DCP2, DCPH1, DCTD, DCTN2, DCTN3, DCTN4, DCTN5, DCTN6, DCTPP1, DCUN1D1,
DCUN1D2, DCUN1D3, DCUN1D4, DCUN1D5, DCXR, DDA1, DDAH2, DDB1, DDB2, DDHD1, DDHD2, DDI2, DDIAS, DDIT3, DDIT4, DDOST, DDR1, DDRGK1, DDX1, DDX10, DDX11, DDX17, DDX18, DDX19A, DDX19B,
DDX21, DDX23, DDX24, DDX25, DDX27, DDX28, DDX31, DDX39A, DDX39B, DDX3X, DDX41, DDX42, DDX46, DDX47, DDX49, DDX5, DDX50, DDX51, DDX52, DDX53, DDX54, DDX55, DDX56, DDX59, DDX6,
DDX60L, DEAF1, DECR1, DECR2, DEDD, DEDD2, DEF6, DEF8, DEFB133, DEGS1, DEK, DELE1, DEMA1, DENND10, DENND1A, DENND2B, DENND2D, DENND3, DENND4A, DENND4B, DENND4C, DENND5A, DENND6A, DENND6B, DENR,
DEPDC1, DEPDC1B, DEPDC4, DEPDC5, DEPDC7, DEPP1, DERA, DERL1, DERL2, DERPC, DESI1, DESI2, DET1, DEXI, DFFA, DFFB, DGAT1, DGAT2, DGCR2, DGCR6L, DGCR8, DGKA, DGKD, DGKE, DGKQ,
DGKZ, DGLUCY, DGUOK, DHCR24, DHCR7, DHDDS, DHDH, DHFR, DHFR2, DHODH, DHPS, DHRS1, DHRS11, DHRS12, DHRS13, DHRS2, DHRS3, DHRS4, DHRS4L2, DHRS7, DHRSX, DHTKD1, DHX15, DHX16, DHX29,
DHX30, DHX32, DHX33, DHX34, DHX35, DHX36, DHX37, DHX38, DHX57, DHX58, DHX8, DHX9, DIABLO, DIAPH1, DIAPH3, DICER1, DIDO1, DIMT1, DIO1, DIO2, DIP2A, DIP2B, DIPK1A, DIPK2A, DIS3,
DIS3L, DIS3L2, DIXDC1, DKC1, DKKL1, DLAT, DLC1, DLD, DLEU1, DLG1, DLG2, DLG4, DLG5, DLGAP5, DLL1, DLL4, DLST, DLX1, DLX2, DLX4, DMAC2, DMAC2L, DMAP1, DMC1, DMGDH,
DMRTC2, DMTF1, DMWD, DMXL1, DMXL2, DNA2, DNAAF1, DNAAF10, DNAAF19, DNAAF2, DNAAF5, DNAAF6, DNAAF8, DNAAF9, DNAH10, DNAH14, DNAH7, DNAH8, DNAI1, DNAI2, DNAI4, DNAI7, DNAJA1, DNAJA2, DNAJA3,
DNAJB1, DNAJB11, DNAJB12, DNAJB14, DNAJB2, DNAJB4, DNAJB5, DNAJB6, DNAJB9, DNAJC1, DNAJC10, DNAJC11, DNAJC12, DNAJC13, DNAJC14, DNAJC16, DNAJC17, DNAJC19, DNAJC2, DNAJC21, DNAJC24, DNAJC25, DNAJC25-GNG10, DNAJC27, DNAJC28,
DNAJC3, DNAJC30, DNAJC4, DNAJC5, DNAJC7, DNAJC8, DNAL1, DNAL4, DNALI1, DNASE1, DNASE1L1, DNASE1L2, DNASE2, DNLZ, DNM1, DNM1L, DNM2, DNMBP, DNMT1, DNMT3B, DNPEP, DNPH1, DNTTIP1, DNTTIP2, DOCK10,
DOCK11, DOCK2, DOCK4, DOCK6, DOCK7, DOCK8, DOCK9, DOHH, DOK1, DOK3, DOLK, DOLPP1, DONSON, DOP1A, DOP1B, DORIP1, DOT1L, DPAGT1, DPF2, DPH1, DPH2, DPH3, DPH5, DPH6, DPH7,
DPM1, DPM2, DPM3, DPP3, DPP7, DPP8, DPP9, DPY19L1, DPY19L3, DPY19L4, DPY30, DPYD, DPYSL2, DQX1, DR1, DRAM1, DRAM2, DRAP1, DRC10, DRC8, DRC9, DRD2, DRG1, DRG2, DROSHA,
DSC2, DSCC1, DSCR4, DSCR8, DSE, DSG2, DSN1, DST, DSTN, DSTYK, DTD1, DTD2, DTHD1, DTL, DTNBP1, DTWD1, DTWD2, DTX3L, DTX4, DTYMK, DUS1L, DUS2, DUS3L, DUS4L, DUSP1,
DUSP10, DUSP11, DUSP12, DUSP13B, DUSP14, DUSP16, DUSP18, DUSP19, DUSP2, DUSP22, DUSP23, DUSP28, DUSP3, DUSP4, DUSP5, DUSP6, DUT, DVL1, DVL2, DVL3, DXO, DYDC1, DYM, DYNC1H1, DYNC1I2,
DYNC1LI1, DYNC1LI2, DYNC2I1, DYNC2I2, DYNC2LI1, DYNLL1, DYNLL2, DYNLRB1, DYNLRB2, DYNLT1, DYNLT2, DYNLT2B, DYNLT3, DYNLT4, DYRK1A, DYRK1B, DYRK2, DYRK3, DYSF, DZANK1, DZIP1L, DZIP3, E2F1, E2F2, E2F3,
E2F4, E2F5, E2F6, E2F7, E2F8, E4F1, EAF1, EAF2, EAPP, EARS2, EBAG9, EBF1, EBI3, EBNA1BP2, EBP, EBPL, ECD, ECE1, ECE2, ECH1, ECHDC1, ECHDC2, ECHDC3, ECI1, ECI2,
ECM1, ECPAS, ECSIT, ECT2, EDARADD, EDC3, EDC4, EDEM1, EDEM2, EDEM3, EDF1, EDNRA, EDRF1, EEA1, EED, EEF1A1, EEF1AKMT1, EEF1AKMT2, EEF1AKMT3, EEF1AKMT4, EEF1AKMT4-ECE2, EEF1B2, EEF1D, EEF1E1, EEF1E1-BLOC1S5,
EEF1G, EEF2, EEF2K, EEFSEC, EEIG1, EEIG2, EFCAB10, EFCAB11, EFCAB12, EFCAB13, EFCAB14, EFCAB6, EFCAB7, EFEMP2, EFHB, EFHC1, EFHD2, EFL1, EFNA3, EFNA4, EFR3A, EFTUD2, EGFL7, EGLN1, EGLN2,
EGLN3, EGR1, EGR3, EHBP1, EHBP1L1, EHD1, EHD4, EHHADH, EHMT1, EHMT2, EI24, EID1, EID2B, EID3, EIF1, EIF1AD, EIF1AX, EIF1B, EIF2A, EIF2AK1, EIF2AK2, EIF2AK3, EIF2AK4, EIF2B1, EIF2B2,
EIF2B3, EIF2B4, EIF2B5, EIF2D, EIF2S1, EIF2S2, EIF2S3, EIF3A, EIF3B, EIF3D, EIF3E, EIF3F, EIF3G, EIF3H, EIF3I, EIF3J, EIF3K, EIF3L, EIF3M, EIF4A1, EIF4A2, EIF4A3, EIF4B, EIF4E, EIF4E2,
EIF4EBP1, EIF4EBP2, EIF4ENIF1, EIF4G1, EIF4G2, EIF4G3, EIF4H, EIF5, EIF5A, EIF5A2, EIF5B, EIF6, EIPR1, ELAC1, ELAC2, ELAPOR2, ELAVL1, ELF1, ELF2, ELF4, ELK1, ELK3, ELK4, ELL, ELL2,
ELL3, ELMO3, ELMOD2, ELMOD3, ELOA, ELOB, ELOC, ELOF1, ELOVL1, ELOVL5, ELOVL6, ELP1, ELP2, ELP3, ELP4, ELP5, ELP6, EMC1, EMC10, EMC2, EMC3, EMC4, EMC6, EMC7, EMC8,
EMC9, EMD, EME1, EME2, EMG1, EMILIN1, EMILIN2, EML1, EML2, EML3, EML4, EML5, EML6, EMP3, EMSY, ENAH, ENC1, ENDOD1, ENDOG, ENDOU, ENDOV, ENGASE, ENKUR, ENO1, ENO3,
ENOPH1, ENOSF1, ENOX2, ENPP3, ENSA, ENTPD4, ENTPD5, ENTPD6, ENTPD7, ENTR1, ENTREP3, ENY2, EOGT, EOLA1, EOLA2, EP300, EP400, EP400P1, EPB41, EPB41L2, EPB41L5, EPC1, EPC2, EPG5, EPHA10,
EPHA2, EPHB3, EPHB4, EPHB6, EPHX1, EPHX2, EPHX3, EPM2A, EPM2AIP1, EPN1, EPPK1, EPRS1, EPS15, EPS15L1, EPS8, EPS8L1, ERAL1, ERAP1, ERBB2, ERBIN, ERC1, ERCC1, ERCC2, ERCC3, ERCC4,
ERCC5, ERCC6, ERCC6L, ERCC6L2, ERCC8, EREG, ERF, ERFL, ERG28, ERGIC1, ERGIC2, ERGIC3, ERH, ERI1, ERI2, ERI3, ERICH1, ERICH6, ERLEC1, ERLIN1, ERLIN2, ERMAP, ERMARD, ERMP1, ERN1,
ERO1A, ERO1B, ERP29, ERP44, ERRFI1, ERV3-1, ERVK3-1, ESCO1, ESCO2, ESD, ESF1, ESPL1, ESR2, ESRRA, ESS2, ESYT1, ESYT2, ETAA1, ETF1, ETFA, ETFB, ETFDH, ETFRF1, ETHE1, ETNK1,
ETS1, ETS2, ETV1, ETV2, ETV3, ETV4, ETV5, ETV6, EVC, EVC2, EVL, EWSR1, EXD1, EXD2, EXD3, EXO1, EXO5, EXOC1, EXOC2, EXOC3, EXOC3L1, EXOC3L2, EXOC3L4, EXOC4, EXOC5,
EXOC6, EXOC7, EXOC8, EXOG, EXOSC1, EXOSC10, EXOSC2, EXOSC3, EXOSC4, EXOSC5, EXOSC6, EXOSC7, EXOSC8, EXOSC9, EXPH5, EXT1, EXTL2, EXTL3, EYA3, EZH1, EZH2, EZR, F11R, F12, F2R,
F2RL1, F2RL3, F8, FAABTP, FAAP100, FAAP20, FAAP24, FABP5, FADD, FADS1, FADS2, FAF1, FAF2, FAHD1, FAHD2A, FAHD2B, FAIM, FAM107B, FAM110A, FAM111B, FAM114A1, FAM114A2, FAM117A, FAM117B, FAM120A,
FAM120AOS, FAM120B, FAM120C, FAM124B, FAM131A, FAM131C, FAM133B, FAM135A, FAM13A, FAM13B, FAM149B1, FAM151B, FAM156A, FAM161A, FAM161B, FAM162A, FAM168A, FAM168B, FAM171A2, FAM174A, FAM174B, FAM174C, FAM177A1, FAM185A, FAM187A,
FAM193A, FAM193B, FAM199X, FAM204A, FAM20B, FAM216A, FAM218A, FAM219A, FAM219B, FAM220A, FAM221B, FAM222A, FAM222B, FAM227A, FAM227B, FAM228B, FAM229A, FAM229B, FAM234A, FAM241A, FAM241B, FAM24B, FAM32A, FAM3A, FAM3C,
FAM43A, FAM47E, FAM50A, FAM53A, FAM53C, FAM76B, FAM78A, FAM81A, FAM86C1P, FAM89A, FAM89B, FAM8A1, FAM91A1, FAN1, FANCA, FANCB, FANCC, FANCD2, FANCE, FANCG, FANCI, FANCL, FANCM, FANK1, FAR1,
FAR2, FARP2, FARS2, FARSA, FARSB, FASN, FASTK, FASTKD1, FASTKD2, FASTKD3, FASTKD4, FASTKD5, FAT1, FAU, FAXDC2, FBF1, FBH1, FBL, FBLN1, FBN1, FBRS, FBRSL1, FBXL12, FBXL13, FBXL14,
FBXL17, FBXL18, FBXL19, FBXL2, FBXL20, FBXL3, FBXL4, FBXL5, FBXL6, FBXL7, FBXL8, FBXL9P, FBXO11, FBXO15, FBXO21, FBXO22, FBXO24, FBXO28, FBXO3, FBXO30, FBXO31, FBXO33, FBXO34, FBXO36, FBXO38,
FBXO4, FBXO41, FBXO42, FBXO45, FBXO46, FBXO48, FBXO5, FBXO6, FBXO7, FBXO8, FBXO9, FBXW11, FBXW2, FBXW4, FBXW5, FBXW7, FBXW8, FBXW9, FCER2, FCF1, FCGR2A, FCHO1, FCHO2, FCHSD1, FCHSD2,
FCMR, FCRLA, FCSK, FDFT1, FDPS, FDX1, FDX2, FDXACB1, FDXR, FECH, FEM1A, FEM1B, FEM1C, FEN1, FER, FERMT2, FERMT3, FERRY3, FES, FEZ2, FFAR1, FGD6, FGF13, FGF2, FGF21,
FGF5, FGFR1OP2, FGFR3, FGFRL1, FGGY, FH, FHIP1B, FHIP2A, FHIP2B, FHIT, FHL2, FHL3, FHOD1, FIBP, FICD, FIG4, FIGNL1, FIP1L1, FIRRM, FIS1, FIZ1, FJX1, FKBP14, FKBP15, FKBP1A,
FKBP1B, FKBP2, FKBP3, FKBP4, FKBP5, FKBP7, FKBP8, FKBP9, FKBPL, FKRP, FKSG62, FKTN, FLAD1, FLCN, FLII, FLNA, FLNC, FLOT1, FLOT2, FLVCR1, FLYWCH1, FLYWCH2, FMC1, FMNL1, FMNL3,
FMO5, FMR1, FN3K, FN3KRP, FNBP1, FNBP1L, FNBP4, FNDC3A, FNDC3B, FNDC7, FNDC8, FNIP1, FNIP2, FNTA, FNTB, FOLR3, FOS, FOSB, FOSL1, FOSL2, FOXA3, FOXD1, FOXD3, FOXH1, FOXJ2,
FOXJ3, FOXK1, FOXK2, FOXL2, FOXL2NB, FOXM1, FOXN2, FOXO3, FOXO4, FOXP1, FOXP4, FOXRED1, FOXRED2, FPGS, FPGT, FRA10AC1, FRAT1, FRAT2, FREY1, FRG1, FRMD8, FRRS1, FRS2, FRS3, FRYL,
FSAF1, FSBP, FSCN1, FSD1, FSD1L, FSIP1, FSTL3, FTH1, FTL, FTO, FTSJ1, FTSJ3, FUBP1, FUBP3, FUCA1, FUCA2, FUNDC1, FUOM, FUS, FUT4, FUT8, FUZ, FXN, FXR1, FXR2,
FXYD5, FYCO1, FYRD1, FYTTD1, FZD1, FZD2, FZD4, FZD5, FZD7, FZD8, FZD9, FZR1, G0S2, G2E3, G3BP1, G3BP2, G6PC3, G6PD, GAA, GAB1, GAB2, GAB3, GABARAP, GABARAPL1, GABARAPL2,
GABBR1, GABBR2, GABPA, GABPB1, GABPB2, GABRB3, GABRE, GABRQ, GADD45A, GADD45B, GADD45GIP1, GAK, GAL, GAL3ST1, GALE, GALK2, GALM, GALNS, GALNT1, GALNT10, GALNT11, GALNT12, GALNT2, GALNT3, GALNT4,
GALNT5, GALNT7, GALR2, GALT, GAN, GANAB, GANC, GAPDH, GAPVD1, GAR1, GAREM1, GAREM2, GARIN5A, GARNL3, GARRE1, GARS1, GART, GAS2, GAS2L1, GAS2L3, GAS7, GATA1, GATA2, GATA4, GATA5,
GATA6, GATAD1, GATAD2A, GATAD2B, GATB, GATC, GATD1, GATD3, GATD3B, GATM, GBA1, GBA2, GBE1, GBF1, GBGT1, GCA, GCAT, GCC1, GCC2, GCDH, GCFC2, GCH1, GCHFR, GCLC, GCLM,
GCN1, GCNT1, GCSAM, GCSH, GDA, GDAP2, GDE1, GDF15, GDF5, GDF9, GDI1, GDI2, GDPD1, GDPD5, GDPGP1, GEMIN2, GEMIN4, GEMIN5, GEMIN6, GEMIN7, GEMIN8, GEN1, GET1, GET3, GET4,
GFER, GFI1B, GFM1, GFM2, GFOD1, GFOD2, GFPT1, GFPT2, GFUS, GFY, GGA1, GGA2, GGA3, GGCT, GGCX, GGH, GGNBP2, GGPS1, GGT7, GHRL, GID4, GID8, GIGYF1, GIGYF2, GIN1,
GINM1, GINS1, GINS2, GINS3, GINS4, GIPC1, GIPC2, GIPR, GIT2, GK, GK5, GLA, GLB1, GLB1L, GLCCI1, GLCE, GLE1, GLG1, GLI1, GLI4, GLIPR1, GLMN, GLMP, GLO1, GLOD4,
GLRX2, GLRX3, GLRX5, GLS, GLT8D1, GLT8D2, GLUD1, GLUL, GLYCTK, GLYR1, GM2A, GMCL1, GMDS, GMEB1, GMEB2, GMFB, GMFG, GMIP, GMNN, GMPPA, GMPPB, GMPR, GMPR2, GMPS, GNA11,
GNA12, GNA13, GNAI2, GNAI3, GNAQ, GNAS, GNAT2, GNB1, GNB1L, GNB2, GNB4, GNE, GNG2, GNG3, GNG4, GNG5, GNGT2, GNL1, GNL2, GNL3, GNL3L, GNPAT, GNPDA1, GNPDA2, GNPNAT1,
GNPTG, GNS, GOLGA1, GOLGA2, GOLGA3, GOLGA4, GOLGA5, GOLGA7, GOLGA8A, GOLGA8B, GOLGB1, GOLIM4, GOLM2, GOLPH3, GOLPH3L, GOLT1B, GON4L, GON7, GOPC, GORAB, GORASP1, GORASP2, GOSR1, GOSR2, GOT1,
GOT2, GP1BB, GP6, GPAA1, GPALPP1, GPAM, GPANK1, GPAT3, GPAT4, GPATCH11, GPATCH2L, GPATCH3, GPATCH4, GPATCH8, GPBP1, GPBP1L1, GPCPD1, GPHN, GPHRA, GPHRB, GPI, GPKOW, GPN1, GPN2, GPN3,
GPR107, GPR132, GPR137, GPR137C, GPR146, GPR148, GPR15, GPR155, GPR156, GPR157, GPR158, GPR161, GPR176, GPR180, GPR183, GPR19, GPR21, GPR3, GPR39, GPR63, GPR65, GPR68, GPR85, GPRC5C, GPRIN1,
GPS1, GPS2, GPSM1, GPSM3, GPT2, GPX1, GPX4, GRAMD1A, GRAMD2A, GRAMD4, GRAP2, GRB10, GRB2, GRHL1, GRHL3, GRHPR, GRINA, GRIPAP1, GRK3, GRK4, GRK5, GRK6, GRN, GRPEL1, GRPEL2,
GRSF1, GRTP1, GRWD1, GSAP, GSDMA, GSDMD, GSE1, GSK3A, GSK3B, GSKIP, GSPT1, GSPT2, GSR, GSS, GSTCD, GSTK1, GSTM1, GSTM4, GSTO1, GSTO2, GSTP1, GSTZ1, GTF2A1, GTF2A2, GTF2B,
GTF2E1, GTF2E2, GTF2F1, GTF2F2, GTF2H1, GTF2H2C, GTF2H3, GTF2H4, GTF2H5, GTF2I, GTF2IRD1, GTF2IRD2, GTF3A, GTF3C1, GTF3C2, GTF3C3, GTF3C4, GTF3C5, GTF3C6, GTPBP1, GTPBP10, GTPBP2, GTPBP3, GTPBP4, GTPBP6

Transcription factor: SMAD5 (SMAD family member 5)
